Organism: Drosophila melanogaster
Source: FlyEnrichr library GO Cellular Component 2018
Set type: genes annotated to a Gene Ontology cellular component

Genes (29):
- Taf8 (TBP-associated factor 8)
- Taf2 (TBP-associated factor 2)
- Trf (TBP-related factor)
- Taf4 (TBP-associated factor 4)
- Taf11 (TBP-associated factor 11)
- nht (no hitter)
- Taf12 (TBP-associated factor 12)
- caz (cabeza)
- Taf5 (TBP-associated factor 5)
- Tbp (TATA binding protein)
- Taf9 (TBP-associated factor 9)
- can (cannonball)
- Cfp1 (CXXC finger protein 1)
- Taf6 (TBP-associated factor 6)
- ear (ENL/AF9-related)
- Gas41 (Gas41)
- Taf3 (TBP-associated factor 3)
- Taf10 (TBP-associated factor 10)
- Taf10b (TBP-associated factor 10b)
- sa (spermatocyte arrest)
- Taf12L (TBP-associated factor 30kD subunit alpha-2)
- Trf2 (TATA box binding protein-related factor 2)
- CG17440 (uncharacterized protein)
- Spt3 (Spt3)
- Taf1 (TBP-associated factor 1)
- Taf7 (TBP-associated factor 7)
- CG3347 (uncharacterized protein)
- Taf13 (TBP-associated factor 13)
- mia (meiosis I arrest)

Gene set: transcription factor TFIID complex (GO:0005669)
